Gene list: Low Grade Squamous Intraepithelial Neoplasia
Species: Homo sapiens
Database: Harmonizome dataset DisGeNET Gene-Disease Associations
Link: https://www.disgenet.org/browser/0/1/0/C1302773
Set type: disease
Association: gene-disease associations curated from genetic association studies
Measurement: genetic association by data aggregation from genome-wide association and other genetic association studies

Genes (86):
HLA-DQB1, CDKN2A, BAG1, EGFR, EPO, PCNA, SOX11, TP53, RASSF1, MKRN1, PSMA1, RBM45, DNMT3B, SERPIND1, CTNNB1, TCIM, ZAP70, ZNF582, ID1, CCNA1, IBSP, ZMYND10, MXI1, NOS1, BUB1B,
ACE, MAL, SALL1, BRCA1, SIM1, MYC, DLX4, RB1, VIP, PCDH10, RUBCNL, SP1, PAX1, SOD2, EZH2, ADCYAP1, SLPI, ERBB2, MAD2L1, UBE2N, MTHFR, PARP1, MIB1, DLG1, NOS2,
MMP9, TERT, SNAI1, IGF1R, HIC1, PYCARD, HLA-DRB1, PMEL, LGALS3, NNMT, LRBA, IGF2, NQO1, TET1, MGMT, MCM2, GP1BB, KRT7, TNF, GSTM1, GSTT1, STIL, CADM1, SOX2, IL10,
THBS1, DAPK1, KLF2, CTCF, EPOR, HLA-B, PDXP, MVD, FCGR3A, RIPK4, STS
